cobalamin binding
Gallus gallus, Gene Ontology annotations

Binding to cobalamin (vitamin B12), a water-soluble vitamin characterized by possession of a corrin nucleus containing a cobalt atom.

Identifier: GO:0031419
Synonyms: vitamin B12 binding
Parent terms: is a vitamin binding; is a tetrapyrrole binding; is a heterocyclic compound binding
Aspect: molecular function
Evidence codes: IBA biological aspect of ancestor; IEA electronic annotation

Genes annotated directly (5):
- CBLIF (cobalamin binding intrinsic factor): enables, IEA; IBA
- MMAB (metabolism of cobalamin associated B): enables, IEA
- MTR (5-methyltetrahydrofolate-homocysteine methyltransferase): enables, IEA
- MUT (methylmalonyl-CoA mutase): enables, IEA
- TCN2 (transcobalamin 2): enables, IEA; IBA
